GO term: clathrin adaptor complex
Species: Homo sapiens
Database: Gene Ontology annotations
Description: A membrane coat adaptor complex that links clathrin to a membrane.
Identifier: GO:0030131
Parent terms: is a AP-type membrane coat adaptor complex; part of clathrin coat
Child terms with annotated genes: AP-1 adaptor complex (13); AP-2 adaptor complex (12)
Aspect: cellular component
Evidence codes: IDA direct assay; IEA electronic annotation

Genes annotated directly (1):
- AP2B1 (adaptor related protein complex 2 subunit beta 1): part of, IDA PMID:8262066; IEA

Genes annotated directly: part of, IEA (11):
- AP1B1 (adaptor related protein complex 1 subunit beta 1)
- AP1M1 (adaptor related protein complex 1 subunit mu 1)
- AP1M2 (adaptor related protein complex 1 subunit mu 2)
- AP2A1 (adaptor related protein complex 2 subunit alpha 1)
- AP2A2 (adaptor related protein complex 2 subunit alpha 2)
- AP2M1 (adaptor related protein complex 2 subunit mu 1)
- AP3B1 (adaptor related protein complex 3 subunit beta 1)
- AP3M1 (adaptor related protein complex 3 subunit mu 1)
- AP3M2 (adaptor related protein complex 3 subunit mu 2)
- AP4B1 (adaptor related protein complex 4 subunit beta 1)
- AP4M1 (adaptor related protein complex 4 subunit mu 1)

Further genes annotated to more specific terms (16):
AFTPH, AP1G1, AP1G2, AP1S1, AP1S2, AP1S3, AP2S1, BTBD8, CLBA1, EPS15, SGIP1, SLC18A3, STON1, STON2, SYNRG, TBC1D5
